Transcription factor: Isl1 (ISL1 transcription factor, LIM/homeodomain) (part 1 of 3)
Species: Mus musculus
Database: TFLink, small- and large-scale evidence

Targets (10625):
1110004F10Rik, 1500011B03Rik, 1600014C23Rik, 1700001O22Rik, 1700018B08Rik, 1700019A02Rik, 1700029H14Rik, 1700056E22Rik, 1700064H15Rik, 1700067P10Rik, 1810010H24Rik, 1810049J17Rik, 1810062G17Rik, 2010109A12Rik, 2210016L21Rik, 2210418O10Rik, 2310009B15Rik, 2310022A10Rik, 2310033P09Rik, 2310057M21Rik, 2310061I04Rik, 2310079G19Rik, 2410002F23Rik, 2410137M14Rik, 2610021A01Rik,
2610318N02Rik, 2700049A03Rik, 2810021J22Rik, 2810408A11Rik, 3110070M22Rik, 3110082J24Rik, 3300002I08Rik, 4833439L19Rik, 4921528I07Rik, 4930404H24Rik, 4930408O17Rik, 4930447C04Rik, 4930503L19Rik, 4930519G04Rik, 4930519P11Rik, 4930524J08Rik, 4930544D05Rik, 4930558K02Rik, 4930583I09Rik, 4931422A03Rik, 4931429L15Rik, 4933406P04Rik, 4933408J17Rik, 4933424G06Rik, 4933427D14Rik,
4933430I17Rik, 5530401A14Rik, 5730522E02Rik, 5730596B20Rik, 6330409D20Rik, 6430548M08Rik, 6430550D23Rik, 6820408C15Rik, 9030612E09Rik, 9130213A22Rik, 9330159F19Rik, 9430015G10Rik, 9530068E07Rik, A230072I06Rik, A330017A19Rik, A3galt2, A4galt, A530084C06Rik, A730061H03Rik, A830031A19Rik, A930002H24Rik, A930004D18Rik, A930033H14Rik, AA474408, AA986860,
Aaas, Aacs, Aagab, Aak1, Aamp, Aanat, Aarsd1, Aasdh, Aatf, Aatk, AB124611, Abat, Abca1, Abca17, Abca2, Abca3, Abca4, Abca5, Abca7, Abca8b, Abca9, Abcb4, Abcb7, Abcb9, Abcc1,
Abcc10, Abcc2, Abcc4, Abcc8, Abcc9, Abcd3, Abcd4, Abcf1, Abcf2, Abcf3, Abcg1, Abcg2, Abcg4, Abhd10, Abhd12, Abhd13, Abhd14a, Abhd14b, Abhd15, Abhd16a, Abhd16b, Abhd17a, Abhd17c, Abhd18, Abhd2,
Abhd3, Abhd4, Abhd5, Abhd6, Abhd8, Abi1, Abi2, Abitram, Abl1, Ablim1, Abr, Abraxas2, Abtb1, Abtb3, Acaa1a, Acaa2, Acaca, Acacb, Acad10, Acad11, Acad12, Acad9, Acadl, Acadm, Acads,
Acadsb, Acan, Acap2, Acap3, Acat1, Acbd3, Acbd4, Acbd5, Acbd6, Acbd7, Accs, Accsl, Acd, Ace, Acer2, Acin1, Ackr1, Ackr4, Acly, Aco2, Acot11, Acot12, Acot13, Acot4, Acot7,
Acot9, Acox3, Acp3, Acp4, Acp5, Acp6, Acsf2, Acsf3, Acsl1, Acsl4, Acsl6, Acsm2, Acsm3, Acss1, Acss3, Actb, Actg1, Actl6a, Actl6b, Actn2, Actn3, Actn4, Actr10, Actr1b, Actr2,
Actr3, Actr3b, Actr5, Actr8, Acvr1, Acvr1b, Acvr1c, Acvr2a, Acvr2b, Acvrl1, Acy3, Acyp1, Acyp2, Adad1, Adam10, Adam11, Adam12, Adam15, Adam17, Adam19, Adam2, Adam32, Adam5, Adam9, Adamts1,
Adamts10, Adamts14, Adamts15, Adamts17, Adamts18, Adamts19, Adamts2, Adamts3, Adamts7, Adamts8, Adamts9, Adamtsl1, Adamtsl2, Adamtsl3, Adamtsl4, Adamtsl5, Adar, Adarb2, Adat1, Adat3, Adck2, Adck5, Adcy1, Adcy2, Adcy5,
Adcy8, Adcy9, Adcyap1, Adcyap1r1, Add1, Add3, Adgra1, Adgra2, Adgra3, Adgrb1, Adgrb3, Adgre5, Adgrg2, Adgrg6, Adgrl1, Adgrl2, Adgrl3, Adgrv1, Adh4, Adh5, Adh6b, Adi1, Adipor1, Adipor2, Adk,
Adm, Adnp, Ado, Adora2b, Adora3, Adprh, Adprhl1, Adprm, Adprs, Adra1a, Adra1b, Adrb1, Adrb2, Adrm1, Adss1, Adtrp, Aebp2, Aen, Afap1, Afap1l1, Afap1l2, Afdn, Aff1, Aff2, Aff4,
Afg1l, Afg2a, Afg3l1, Afmid, Afp, Aftph, Aga, Agap1, Agap2, Agap3, Agbl2, Agbl3, Agbl4, Agbl5, Agfg1, Agk, Agl, Ago1, Ago2, Ago3, Ago4, Agpat1, Agpat2, Agpat3, Agps,
Agrn, Agrp, Agtpbp1, Agtrap, Ahctf1, Ahcy, Ahcyl1, Ahcyl2, Ahdc1, Ahi1, Ahnak, Ahnak2, Ahrr, Ahsa1, AI854703, AI987944, Aicda, Aif1, Aifm1, Aig1, Aimp1, Aip, Aire, Ajap1, Ajm1,
Ak1, AK157302, Ak3, Ak4, Ak6, Ak7, Ak8, Ak9, Akain1, Akap1, Akap10, Akap11, Akap13, Akap17b, Akap7, Akap8, Akap9, Akip1, Akirin1, Akirin2, Akna, Akr1b1, Akr1b10, Akr1e1, Akt1,
Akt1s1, Akt2, Akt3, Aktip, Alad, Alas1, Alcam, Aldh16a1, Aldh1a2, Aldh1l2, Aldh2, Aldh3a2, Aldh4a1, Aldh5a1, Aldh6a1, Aldh7a1, Aldh9a1, Aldoa, Aldoart1, Aldoc, Alg1, Alg10, Alg11, Alg13, Alg2,
Alg3, Alg5, Alg6, Alg8, Alg9, Alkbh3, Alkbh4, Alkbh5, Alkbh7, Alkbh8, Alms1, Alox5, Alpk3, Alpl, Als2, Als2cl, Alyref, Alyref2, Amacr, Ambra1, Amd1, Amdhd2, Amer1, Amer2, Amer3,
Amfr, Amhr2, Amigo1, Amigo2, Amigo3, Ammecr1, Ammecr1l, Amot, Amotl1, Amotl2, Ampd2, Ampd3, Amt, Amy1, Amz1, Amz2, Anapc11, Anapc13, Anapc15, Anapc2, Anapc4, Anapc5, Anapc7, Ang, Angel2,
Angpt1, Angpt2, Ank, Ank1, Ank2, Ank3, Ankef1, Ankfy1, Ankhd1, Ankib1, Ankle1, Ankle2, Ankmy1, Ankmy2, Ankra2, Ankrd10, Ankrd13a, Ankrd13b, Ankrd13c, Ankrd13d, Ankrd17, Ankrd22, Ankrd24, Ankrd28, Ankrd29,
Ankrd33b, Ankrd34a, Ankrd34b, Ankrd37, Ankrd39, Ankrd40, Ankrd42, Ankrd44, Ankrd45, Ankrd46, Ankrd49, Ankrd50, Ankrd52, Ankrd6, Ankrd60, Ankrd9, Anks1, Anks1b, Anks3, Anks6, Ankzf1, Anln, Ano1, Ano10, Ano4,
Ano6, Ano7, Ano8, Anp32a, Anp32b, Anp32e, Anpep, Antkmt, Antxr2, Anxa2, Anxa3, Anxa4, Anxa5, Aoah, Aopep, Ap1ar, Ap1b1, Ap1g1, Ap1g2, Ap1m1, Ap1m2, Ap1s1, Ap1s2, Ap2a1, Ap2b1,
Ap2m1, Ap2s1, Ap3b1, Ap3b2, Ap3d1, Ap3m1, Ap3m2, Ap3s1, Ap4b1, Ap4e1, Ap4m1, Ap5m1, Ap5s1, Ap5z1, Apaf1, Apba1, Apba2, Apbb1, Apbb1ip, Apbb2, Apbb3, Apc, Apc2, Apcdd1, Apeh,
Apela, Apex1, Aph1b, Aph1c, Api5, Apip, Aplp2, Apoe, Apol6, Appl1, Appl2, Aqp11, Aqp3, Aqp4, Arap1, Arap2, Areg, Arf1, Arf2, Arf5, Arf6, Arfgap1, Arfgap2, Arfgef1, Arfgef3,
Arfip1, Arfrp1, Arg1, Arhgap1, Arhgap10, Arhgap11a, Arhgap12, Arhgap18, Arhgap20, Arhgap21, Arhgap22, Arhgap24, Arhgap26, Arhgap27, Arhgap28, Arhgap29, Arhgap31, Arhgap32, Arhgap33, Arhgap35, Arhgap36, Arhgap39, Arhgap4, Arhgap44, Arhgdia,
Arhgdig, Arhgef1, Arhgef10, Arhgef10l, Arhgef11, Arhgef12, Arhgef16, Arhgef18, Arhgef19, Arhgef2, Arhgef25, Arhgef26, Arhgef28, Arhgef3, Arhgef33, Arhgef37, Arhgef4, Arhgef40, Arhgef5, Arhgef6, Arhgef7, Arhgef9, Arid1a, Arid1b, Arid2,
Arid3a, Arid3b, Arid3c, Arid4a, Arid4b, Arid5a, Arid5b, Arih1, Ark2c, Ark2n, Arl1, Arl14ep, Arl15, Arl16, Arl2, Arl2bp, Arl3, Arl4a, Arl4c, Arl4d, Arl5b, Arl6, Arl6ip1, Arl6ip5, Arl6ip6,
Arl8a, Arl8b, Armc1, Armc10, Armc2, Armc3, Armc6, Armc7, Armc8, Armc9, Armcx1, Armcx4, Armh1, Armh3, Armh4, Arnt, Arnt2, Arpc1a, Arpc1b, Arpc2, Arpc3, Arpc4, Arpc5, Arpc5l, Arpp19,
Arrb1, Arrb2, Arrdc1, Arrdc3, Arrdc4, Arsa, Arsb, Arsg, Arsj, Arsk, Art3, Art4, Art5, Artn, Arvcf, Arx, As3mt, Asah1, Asap1, Asap2, Asap3, Asb1, Asb13, Asb15, Asb2,
Asb3, Asb4, Asb6, Asb7, Ascc3, Ascl4, Asf1a, Asf1b, Ash1l, Ash2l, Asic1, Asic2, Asic3, Asic5, Asl, Asns, Asnsd1, Aspa, Asph, Asphd1, Asphd2, Aspm, Aspscr1, Asrgl1, Ass1,
Aste1, Astl, Astn1, Asxl1, Asxl2, Asxl3, Asz1, Atad2b, Atad5, Atat1, Atcay, Ate1, Atf1, Atf2, Atf4, Atf5, Atf6, Atf6b, Atf7, Atf7ip, Atg10, Atg101, Atg12, Atg13, Atg14,
Atg16l1, Atg16l2, Atg2a, Atg2b, Atg3, Atg4b, Atg4c, Atg5, Atg5lrt, Atg7, Atg9a, Atic, Atl2, Atm, Atmin, Atn1, Atoh1, Atoh7, Atoh8, Atosa, Atosb, Atox1, Atp10a, Atp10d, Atp11a,
Atp11b, Atp11c, Atp12a, Atp13a2, Atp13a3, Atp1a3, Atp1b1, Atp1b3, Atp23, Atp2a2, Atp2a3, Atp2b1, Atp2b2, Atp2b3, Atp2b4, Atp2c1, Atp2c2, Atp4a, Atp5f1a, Atp5f1b, Atp5f1c, Atp5f1d, Atp5f1e, Atp5mc1, Atp5mc3,
Atp5mf, Atp5mg, Atp5mj, Atp5mk, Atp5pd, Atp5pf, Atp5po, Atp6ap1, Atp6ap2, Atp6v0a1, Atp6v0a2, Atp6v0c, Atp6v0d1, Atp6v0d2, Atp6v0e, Atp6v1a, Atp6v1b2, Atp6v1c1, Atp6v1d, Atp6v1e2, Atp6v1f, Atp6v1g2, Atp6v1h, Atp7a, Atp7b,
Atp8a1, Atp8a2, Atp8b2, Atp8b3, Atp9a, Atpaf1, Atpaf2, Atpsckmt, Atr, Atraid, Atrip, Atrn, Atrnl1, Atrx, Atxn1, Atxn1l, Atxn2, Atxn3, Atxn7l1, Atxn7l2, Atxn7l3b, AU040320, Auh, Aunip, Aup1,
Aurka, Aurkaip1, Auts2, Aven, Avl9, Avpi1, AW146154, AW551984, AW554918, Axdnd1, Axin1, Axin2, Axl, AY074887, Azin1, Azin2, B230217C12Rik, B230307C23Rik, B3galnt2, B3galt1, B3galt6, B3gat1, B3gat3, B3glct, B3gnt2,
B3gnt5, B3gnt7, B3gnt8, B4galnt2, B4galnt3, B4galnt4, B4galt1, B4galt2, B4galt3, B4galt5, B4galt7, B4gat1, B930094E09Rik, B9d1, Baalc, Babam2, Bacc1, Bace1, Bace2, Bach1, Bach2, Bad, Bag1, Bag2, Bag4,
Bag5, Bag6, Bahcc1, Baiap2, Baiap2l2, Baiap3, Bambi, Banf1, Bank1, Banp, Bap1, Bard1, Barhl1, Barx1, Batf2, Batf3, Bax, Baz1a, Baz1b, Baz2a, Baz2b, Bbc3, Bbip1, Bbof1, Bbs1,
Bbs10, Bbs12, Bbs2, Bbs5, Bbs7, Bbs9, Bbx, BC024978, BC025920, BC029722, BC034090, BC048507, BC049762, BC051142, Bcam, Bcan, Bcap29, Bcar1, Bcar3, Bcas1, Bcas3, Bcat1, Bcat2, Bccip, Bche,
Bckdha, Bckdhb, Bckdk, Bcl11a, Bcl11b, Bcl2, Bcl2l1, Bcl2l11, Bcl2l13, Bcl2l14, Bcl2l2, Bcl3, Bcl6, Bcl7a, Bcl7b, Bcl7c, Bcl9, Bcl9l, Bco1, Bcor, Bcorl1, Bcr, Bcs1l, Bdh2, Bdkrb1,
Bdnf, Bdp1, Becn1, Begain, Bend3, Bend4, Bend5, Bend6, Bend7, Bet1, Bet1l, Bex1, Bfsp1, Bhlhb9, Bhlhe23, Bhlhe40, Bhlhe41, Bhmt, Bicc1, Bicd1, Bicd2, Bicdl1, Bid, Bin1, Bin2,
Bin3, Birc2, Birc3, Birc5, Birc6, Bivm, Blcap, Blm, Blmh, Bloc1s1, Bloc1s2, Bloc1s3, Bloc1s5, Bloc1s6, Bltp3a, Bltp3b, Blvra, Blvrb, Blzf1, Bmal1, Bmal2, Bmf, Bmi1, Bmp1, Bmp2,
Bmp2k, Bmp4, Bmp7, Bmp8b, Bmper, Bmpr1a, Bmpr2, Bms1, Bnc1, Bnc2, Bnip1, Bnip2, Bnip3, Bnip3l, Bnipl, Bod1, Bod1l, Bok, Bola1, Bola2, Bola3, Boll, Bop1, Bora, Borcs5,
Borcs6, Borcs7, Bpi, Bpifb4, Bpnt1, Bptf, Braf, Brap, Brat1, Brca1, Brca2, Brd1, Brd10, Brd2, Brd3, Brd4, Brd7, Brd8, Brd9, Brdt, Brf2, Bri3, Bri3bp, Brinp2, Brip1,
Brms1l, Brpf1, Brpf3, Brsk1, Brsk2, Brwd1, Bscl2, Bsdc1, Bsg, Bsn, Bsnd, Bspry, Btaf1, Btbd1, Btbd10, Btbd2, Btbd3, Btbd7, Btbd8, Btbd9, Btc, Btf3, Btf3l4, Btg1, Btg2,
Btg3, Btla, Btn1a1, Btn2a2, Btrc, Bub1, Bud13, Bud23, Bud31, Bzw1, Bzw2, C130050O18Rik, C1galt1, C1qbp, C1ql1, C1ql4, C1qtnf1, C1qtnf2, C1qtnf4, C1qtnf5, C1rl, C1s1, C2cd2l, C2cd4b, C2cd4c,
C2cd5, C4b, C8b, C8g, Ca10, Ca11, Ca13, Ca2, Ca3, Ca4, Ca7, Ca8, Caap1, Cab39, Cab39l, Cabp1, Cabp7, Cabyr, Cacfd1, Cachd1, Cacna1a, Cacna1b, Cacna1c, Cacna1d, Cacna1e,
Cacna1h, Cacna1i, Cacna1s, Cacna2d1, Cacna2d2, Cacna2d3, Cacna2d4, Cacnb1, Cacnb2, Cacnb4, Cacng2, Cacng4, Cacng6, Cacng7, Cacng8, Cactin, Cacybp, Cad, Cadm1, Cadm2, Cadm3, Cadm4, Cadps2, Cage1, Calb1,
Calb2, Calcr, Calcrl, Cald1, Calhm2, Calhm5, Calm1, Calm2, Calm3, Calr, Calr3, Calu, Camk1, Camk1d, Camk1g, Camk2b, Camk2d, Camk2g, Camk2n1, Camk2n2, Camkk2, Camkmt, Camkv, Camsap1, Camsap2,
Camta1, Camta2, Cand1, Cant1, Cap1, Cap2, Capn1, Capn10, Capn12, Capn15, Capn2, Capn7, Capns1, Caprin1, Caprin2, Caps2, Capstert, Capza1, Capza2, Capzb, Card10, Card11, Card14, Carf, Carinh,
Carm1, Carmil1, Carmil3, Carns1, Cars1, Cartpt, Casc3, Casd1, Cask, Caskin1, Casp2, Casp7, Casp9, Cass4, Cast, Castor2, Casz1, Cat, Catip, Catsper2, Catspere2, Catsperg1, Catsperz, Cav1, Cav2,
Cbarp, Cbfa2t2, Cbfa2t3, Cbl, Cbll1, Cbln1, Cbln2, Cbln3, Cbr1, Cbs, Cbx2, Cbx4, Cbx5, Cbx6, Cbx7, Cby1, Cc2d1b, Cc2d2a, Ccar1, Ccar2, Ccbe1, Ccdc106, Ccdc107, Ccdc110, Ccdc116,
Ccdc12, Ccdc120, Ccdc122, Ccdc124, Ccdc125, Ccdc127, Ccdc134, Ccdc136, Ccdc137, Ccdc138, Ccdc14, Ccdc141, Ccdc146, Ccdc148, Ccdc149, Ccdc150, Ccdc158, Ccdc159, Ccdc162, Ccdc163, Ccdc167, Ccdc17, Ccdc170, Ccdc171, Ccdc172,
Ccdc177, Ccdc18, Ccdc180, Ccdc181, Ccdc183, Ccdc186, Ccdc28b, Ccdc3, Ccdc30, Ccdc33, Ccdc34, Ccdc38, Ccdc40, Ccdc43, Ccdc47, Ccdc50, Ccdc59, Ccdc6, Ccdc60, Ccdc62, Ccdc63, Ccdc66, Ccdc69, Ccdc71, Ccdc73,
Ccdc81, Ccdc82, Ccdc85a, Ccdc85c, Ccdc88a, Ccdc88c, Ccdc89, Ccdc9, Ccdc90b, Ccdc91, Ccdc92, Ccdc92b, Ccdc97, Cchcr1, Ccl25, Ccl26, Ccm2, Ccna2, Ccnb1, Ccnb1ip1, Ccnc, Ccnd1, Ccnd2, Ccnd3, Ccne1,
Ccne2, Ccng1, Ccng2, Ccnh, Ccni, Ccnj, Ccnjl, Ccnk, Ccnl1, Ccnq, Ccnt1, Ccnt2, Ccnyl1, Ccpg1, Ccr6, Ccsap, Ccser1, Ccser2, Cct2, Cct3, Cct4, Cct5, Cct7, Cct8, Ccz1,
Cd109, Cd160, Cd164, Cd164l2, Cd180, Cd1d1, Cd2, Cd200, Cd200r1, Cd24a, Cd276, Cd2ap, Cd300a, Cd300lg, Cd320, Cd34, Cd38, Cd47, Cd55, Cd55b, Cd59b, Cd68, Cd81, Cd83, Cd99l2,
Cda, Cdan1, Cdc123, Cdc14a, Cdc16, Cdc20b, Cdc23, Cdc25a, Cdc25b, Cdc26, Cdc27, Cdc34, Cdc37l1, Cdc40, Cdc42bpa, Cdc42bpb, Cdc42ep1, Cdc42ep3, Cdc42ep4, Cdc42ep5, Cdc42se1, Cdc42se2, Cdc45, Cdc50a, Cdc50b,
Cdc50c, Cdc5l, Cdc7, Cdc73, Cdca2, Cdca3, Cdca4, Cdca5, Cdca7, Cdca7l, Cdcp1, Cdcp2, Cdh1, Cdh10, Cdh11, Cdh12, Cdh18, Cdh2, Cdh20, Cdh23, Cdh24, Cdh26, Cdh3, Cdh4, Cdh8,
Cdhr1, Cdhr18, Cdhr5, Cdin1, Cdip1, Cdipt, Cdiptos, Cdk1, Cdk10, Cdk11b, Cdk12, Cdk14, Cdk16, Cdk17, Cdk18, Cdk19, Cdk2, Cdk2ap1, Cdk2ap2, Cdk4, Cdk5, Cdk5r1, Cdk5rap1, Cdk5rap2, Cdk6,
Cdk7, Cdk8, Cdk9, Cdkal1, Cdkl1, Cdkl3, Cdkn1a, Cdkn1b, Cdkn1c, Cdkn2aip, Cdkn2b, Cdkn2c, Cdkn2d, Cdnf, Cdon, Cdpf1, Cdr2, Cdr2l, Cds2, Cdt1, Cdv3, Cdyl, Cdyl2, Cebpa, Cebpg,
Cebpz, Cebpzos, Cecr2, Cel, Celf1, Celf2, Celf3, Celf4, Celf6, Celsr2, Celsr3, Cemip, Cemip2, Cenatac, Cenpa, Cenpb, Cenpc1, Cenpe, Cenpf, Cenph, Cenpi, Cenpk, Cenpl, Cenpn, Cenpo,
Cenpp, Cenps, Cenpt, Cenpu, Cep104, Cep112, Cep120, Cep126, Cep128, Cep131, Cep135, Cep152, Cep164, Cep170, Cep19, Cep192, Cep250, Cep290, Cep295, Cep350, Cep41, Cep44, Cep57, Cep57l1, Cep63,
Cep68, Cep70, Cep76, Cep78, Cep83, Cep85, Cep85l, Cep89, Cep95, Cep97, Cept1, Cer1, Cerk, Cerkl, Cers1, Cers2, Cers5, Cers6, Cetn4, Cfap126, Cfap184, Cfap20, Cfap206, Cfap20dc, Cfap210,
Cfap221, Cfap251, Cfap263, Cfap298, Cfap300, Cfap36, Cfap410, Cfap45, Cfap52, Cfap53, Cfap57, Cfap58, Cfap61, Cfap69, Cfap74, Cfap97, Cfl2, Cftr, Cgas, Cggbp1, Cgn, Cgnl1, Cgref1, Ch25h, Chac2,
Chadl, Chaf1a, Chaf1b, Chchd1, Chchd2l2, Chchd4, Chchd5, Chchd6, Chchd7, Chd1, Chd1l, Chd2, Chd3, Chd4, Chd5, Chd6, Chd7, Chd8, Chd9, Chdh, Chek1, Chek2, Cherp, Chfr, Chic2,
Chit1, Chka, Chkb, Chm, Chmp1a, Chmp2a, Chmp3, Chmp4b, Chmp5, Chmp6, Chmp7, Chn1, Chn2, Chodl, Chordc1, Chp1, Chpf, Chpf2, Chpt1, Chrd, Chrm3, Chrna1, Chrna3, Chrna4, Chrna5,
Chrna6, Chrna7, Chrna9, Chrnb2, Chrnb4, Chrne, Chst1, Chst10, Chst11, Chst13, Chst5, Chst8, Chst9, Chsy1, Chsy3, Chtf18, Chtf8, Chtop, Chuk, Churc1, Ciao1, Ciao2b, Ciao3, Ciapin1, Cib1,
Cib2, Cibar1, Cibar2, Cic, Cilk1, Cimap1d, Cimap2, Cimip2c, Cimip3, Cimip5, Cinp, Cip2a, Cipc, Cirbp, Cirsr, Cisd2, Cisd3, Cit, Cited1, Cited2, Ciz1, Ckap2, Ckap2l, Ckap4, Cklf,
Ckm, Ckmt1, Cks1b, Cks2, Clasrp, Clba1, Clca3a2, Clcc1, Clcn2, Clcn3, Clcn4, Clcn6, Cldn11, Cldn12, Cldn23, Cldn3, Cldn34c1, Cldn4, Cldn7, Cldnd1, Clec16a, Clec2d, Clec2l, Clgn, Clhc1,
Clic1, Clic4, Clint1, Clip2, Clk2, Clk4, Clmn, Cln5, Cln6, Cln8, Clock, Clptm1, Clpx, Clspn, Clstn1, Clstn3, Clta, Cltc, Clu, Cluh, Clvs1, Clvs2, Clxn, Clybl, Cmas,
Cmc1, Cmc2, Cmip, Cmklr2, Cmpk1, Cmpk2, Cmss1, Cmtm4, Cmtm6, Cmtr1, Cmtr2, CN725425, Cnbp, Cndp2, Cnep1r1, Cnga3, Cngb1, Cnih1, Cnih2, Cnih3, Cnih4, Cnksr1, Cnksr2, Cnksr3, Cnn2,
Cnn3, Cnnm2, Cnnm3, Cnnm4, Cnot1, Cnot11, Cnot12, Cnot3, Cnot4, Cnot6, Cnot6l, Cnot7, Cnot8, Cnp, Cnppd1, Cnpy1, Cnpy2, Cnpy3, Cnr1, Cnrip1, Cnst, Cntf, Cntln, Cntn1, Cntn2,
Cntn4, Cntn5, Cntnap1, Cntnap2, Cntnap5b, Cntrl, Coa4, Coa5, Coa6, Coa8, Coasy, Cobl, Cobll1, Coch, Cog1, Cog2, Cog3, Cog4, Cog5, Cog6, Cog7, Cog8, Col11a1, Col11a2, Col12a1,
Col13a1, Col15a1, Col16a1, Col18a1, Col19a1, Col1a1, Col1a2, Col26a1, Col2a1, Col4a1, Col4a2, Col4a3, Col6a2, Col7a1, Col8a2, Col9a1, Col9a2, Col9a3, Colec12, Colgalt1, Colgalt2, Commd1, Commd1b, Commd3, Commd4,
Commd7, Comp, Comt, Comtd1, Cop1, Copa, Copb1, Cope, Copg2, Cops2, Cops3, Cops4, Cops7a, Cops7b, Cops8, Cops9, Copz2, Coq10b, Coq2, Coq3, Coq4, Coq5, Coq8a, Coq8b, Coq9,
Coro1a, Coro1b, Coro1c, Coro2b, Coro7, Cox10, Cox17, Cox18, Cox20, Cox4i1, Cox6a1, Cox6b1, Cox6c, Cox7a1, Cox7a2, Cox7a2l, Cox7b, Coxfa4, Coxfa4l3, Cp, Cpa2, Cpd, Cpe, Cpeb1, Cpeb2,
Cpeb3, Cped1, Cplane1, Cplx1, Cplx2, Cplx4, Cpm, Cpn1, Cpne1, Cpne3, Cpne4, Cpne5, Cpne6, Cpne7, Cpne8, Cpped1, Cpq, Cpsf1, Cpsf2, Cpsf3, Cpsf4, Cpsf4l, Cpsf6, Cpt1a, Cpt2,
Cptp, Cpxm2, Cpz, Cr2, Crabp1, Cracd, Cracdl, Cradd, Cramp1, Crat, Crb1, Crb2, Crbn, Crcp, Crct1, Creb1, Creb3, Creb3l1, Creb3l4, Crebl2, Crebrf, Crebzf, Creg1, Creld1, Crem,
Crhr1, Crhr2, Crim1, Crip1, Crip2, Cript, Cripto, Crispld2, Crk, Crkl, Crlf2, Crlf3, Crls1, Crmp1, Crnkl1, Crocc, Crot, Crp, Crtap, Crtc2, Crtc3, Crx, Crxos, Cry1, Cry2,
Crybg1, Crygn, Cryl1, Cryz, Cryzl1, Cryzl2, Cs, Csdc2, Csde1, Cse1l, Csf1, Csf2, Csf3r, Csgalnact1, Csmd1, Csmd2, Csnk1a1, Csnk1d, Csnk1e, Csnk1g1, Csnk1g2, Csnk2a2, Csnk2b, Cspg5, Cspp1,
Csrnp2, Csrnp3, Csrp2, Cst3, Cstad, Cstb, Cstdc2, Cstf2, Cstf2t, Cstf3, Ctbp1, Ctbp2, Ctc1, Ctcf, Ctdnep1, Ctdp1, Ctdsp1, Ctdsp2, Ctdspl, Ctdspl2, Cth, Cthrc1, Ctif, Ctnna1, Ctnna2,
Ctnna3, Ctnnal1, Ctnnb1, Ctnnbip1, Ctnnbl1, Ctnnd1, Ctnnd2, Ctns, Ctps1, Ctps2, Ctr9, Ctsa, Ctsb, Ctsc, Ctsd, Ctso, Ctsz, Cttn, Cttnbp2, Cttnbp2nl, Ctu2, Ctxn2, Ctxn3, Ctxnd1, Cuedc1,
Cuedc2, Cul1, Cul2, Cul3, Cul4b, Cul5, Cul9, Cux1, Cux2, Cwc15, Cwc22, Cwc27, Cwf19l1, Cwf19l2, Cwh43, Cx3cl1, Cxcl10, Cxcl11, Cxcl12, Cxcl14, Cxcl16, Cxcr3, Cxxc4, Cxxc5, Cyb561,
Cyb561a3, Cyb561d1, Cyb561d2, Cyb5a, Cyb5b, Cyb5d1, Cyb5d2, Cyb5r1, Cyb5r4, Cycs, Cyhr1, Cyp1a2, Cyp1b1, Cyp20a1, Cyp26a1, Cyp2j9, Cyp2r1, Cyp2s1, Cyp2u1, Cyp39a1, Cyp4b1, Cyp4f18, Cyp4f40, Cyp4x1, Cyp51,
Cyren, Cyria, Cyrib, Cys1, Cysltr2, Cysrt1, Cystm1, Cyth1, Cyth2, Cyth3, D030025P21Rik, D130052B06Rik, D16Ertd472e, D17H6S53E, D330020A13Rik, D3Ertd751e, D430019H16Rik, D430041D05Rik, D630036H23Rik, D630045J12Rik, D6Ertd527e, D7Ertd443e, D8Ertd738e, D930020B18Rik, Daam2,
Dab1, Dab2, Dab2ip, Dact1, Dact3, Dad1, Dag1, Daglb, Dalrd3, Dap, Dap3, Dapk1, Dapk2, Dapk3, Dapp1, Dars1, Dars2, Dazap1, Dbf4, Dbi, Dbil5, Dbn1, Dbndd1, Dbndd2, Dbnl,
Dbp, Dbr1, Dbt, Dcaf1, Dcaf10, Dcaf11, Dcaf12, Dcaf13, Dcaf15, Dcaf17, Dcaf6, Dcaf7, Dcaf8, Dcbld1, Dcbld2, Dcdc2a, Dcdc2c, Dchs1, Dchs2, Dck, Dclk1, Dclk2, Dclre1a, Dclre1b, Dclre1c,
Dcp1b, Dcp2, Dcph1, Dcps, Dct, Dctd, Dctn1, Dctn2, Dctn5, Dctn6, Dctpp1, Dcun1d1, Dcun1d2, Dcun1d3, Dcun1d5, Dcxr, Dda1, Ddah2, Ddb1, Ddb2, Ddc, Ddhd1, Ddhd2, Ddi2, Ddit3,
Ddit4, Ddn, Ddr1, Ddr2, Ddrgk1, Ddt, Ddx10, Ddx17, Ddx19a, Ddx19b, Ddx20, Ddx21, Ddx23, Ddx24, Ddx25, Ddx27, Ddx31, Ddx39a, Ddx39b, Ddx4, Ddx41, Ddx42, Ddx47, Ddx49, Ddx51,
Ddx54, Ddx55, Ddx56, Ddx59, Ddx6, Deaf1, Decr1, Decr2, Def8, Defb10, Defb11, Defb2, Defb50, Degs1, Dek, Dennd1a, Dennd1b, Dennd2a, Dennd2c, Dennd3, Dennd4a, Dennd4b, Dennd4c, Dennd5a, Dennd6a,
Dennd6b, Denr, Depdc1b, Depdc5, Depp1, Deptor, Derl1, Derl2, Derl3, Derpc, Desi1, Desi2, Det1, Deup1, Dexi, Dffb, Dgat1, Dgat2, Dgcr2, Dgcr6, Dgcr8, Dgka, Dgkb, Dgkd, Dgke,
Dgkg, Dgkh, Dgki, Dgkk, Dgkq, Dgkz, Dglucy, Dguok, Dhcr7, Dhdds, Dhdh, Dhfr, Dhps, Dhrs1, Dhrs3, Dhrs4, Dhrs7b, Dhrs9, Dhx15, Dhx16, Dhx29, Dhx30, Dhx32, Dhx33, Dhx34,
Dhx35, Dhx36, Dhx37, Dhx38, Dhx9, Diablo, Diaph1, Diaph2, Diaph3, Dicer1, Dido1, Dimt1, Dio2, Dio3, Dip2a, Dip2c, Dipk1a, Dipk1b, Dipk1c, Dipk2a, Diras1, Dis3, Dis3l, Dis3l2, Disp1,
Disp3, Dixdc1, Dkk2, Dkk3, Dlc1, Dlg1, Dlg3, Dlg4, Dlg5, Dlgap1, Dlgap2, Dlgap3, Dlgap4, Dlgap5, Dlk1, Dll1, Dll3, Dll4, Dlst, Dlx1, Dlx2, Dlx3, Dlx4, Dlx6, Dmac2,
Dmac2l, Dmap1, Dmbx1, Dmc1, Dmd, Dmrta1, Dmrta2, Dmrtb1, Dmrtc2, Dmtf1, Dmtn, Dmxl1, Dmxl2, Dna2, Dnaaf1, Dnaaf10, Dnaaf11, Dnaaf19, Dnaaf3, Dnaaf4, Dnah10, Dnah11, Dnah17, Dnah7b, Dnah7c,
Dnah9, Dnai1, Dnai4, Dnai7, Dnaja1, Dnaja2, Dnaja3, Dnaja4, Dnajb1, Dnajb11, Dnajb12, Dnajb14, Dnajb3, Dnajb4, Dnajb6, Dnajb9, Dnajc1, Dnajc11, Dnajc13, Dnajc14, Dnajc15, Dnajc17, Dnajc19, Dnajc21, Dnajc22,
Dnajc25, Dnajc27, Dnajc3, Dnajc30, Dnajc5, Dnajc5b, Dnajc6, Dnajc8, Dnajc9, Dnal1, Dnal4, Dnase1l2, Dner, Dnhd1, Dnm1, Dnm1l, Dnm2, Dnm3, Dnmt1, Dnmt3a, Dnmt3b, Dnpep, Dnph1, Dnttip1, Dnttip2,
Doc2a, Doc2b, Dock11, Dock3, Dock4, Dock5, Dock7, Dock8, Dock9, Dohh, Dok1, Dok2, Dok5, Dok6, Dolk, Dolpp1, Donson, Dop1a, Dop1b, Dot1l, Dpagt1, Dpf1, Dpf3, Dph1, Dph2,
Dph3, Dph5, Dph6, Dpm1, Dpp4, Dpp6, Dpp8, Dpp9, Dppa2, Dppa4, Dppa5a, Dpy19l1, Dpy19l4, Dpy30, Dpyd, Dpysl2, Dpysl3, Dram1, Dram2, Drap1, Draxin, Drc1, Drc10, Drc3, Drc8,
Drd1, Drd2, Drd4, Drd5, Drgx, Drosha, Dsc2, Dsc3, Dscam, Dsg2, Dsn1, Dst, Dstn, Dstyk, Dtd1, Dtd2, Dtl, Dtnb, Dtnbp1, Dtwd1, Dtwd2, Dtx1, Dtx2, Dtymk, Dus1l,
Dus2, Dus4l, Dusp1, Dusp10, Dusp11, Dusp12, Dusp14, Dusp15, Dusp16, Dusp19, Dusp2, Dusp22, Dusp23, Dusp26, Dusp4, Dusp5, Dusp6, Dusp7, Dusp8, Dut, Dux, Dvl1, Dvl2, Dvl3, Dxo,
Dym, Dync1h1, Dync1i2, Dync2h1, Dync2i1, Dynll1, Dynll2, Dynlrb1, Dynlt1, Dynlt5, Dyrk1a, Dyrk1b, Dyrk3, Dysf, Dzank1, Dzip1, Dzip1l, Dzip3, E030025P04Rik, E030030I06Rik, E130114P18Rik, E230025N22Rik, E2f1, E2f2, E2f3,
E2f4, E2f5, E2f7, E2f8, E4f1, Eaf1, Eaf2, Eapp, Ears2, Ebag9, Ebf1, Ebf2, Ebf3, Ebf4, Ebna1bp2, Ecd, Ece1, Ece2, Echdc1, Echdc3, Echs1, Eci1, Eci2, Ecm1, Ecm2,
Ecpas, Ecrg4, Ecscr, Ecsit, Ect2, Eda, Edaradd, Edc3, Eddm13, Edem1, Edem3, Edf1, Edn1, Edn3, Ednrb, Eed, Eef1a1, Eef1akmt1, Eef1akmt2, Eef1akmt3, Eef1akmt4, Eef1b2, Eef1d, Eef1e1, Eef1g,
Eef2, Eef2k, Eef2kmt, Eefsec, Eeig2, Eepd1, Efcab11, Efcab14, Efcab3, Efcab6, Efcc1, Efemp2, Efhb, Efhd2, Efl1, Efna1, Efna2, Efna3, Efna4, Efna5, Efnb2, Efnb3, Efr3a, Efr3b, Efs,
Eftud2, Egf, Egfem1, Egfl7, Egflam, Egln1, Egln2, Egr1, Egr2, Egr3, Egr4, Ehbp1, Ehbp1l1, Ehd1, Ehd4, Ehf, Ehhadh, Ehmt1, Ehmt2, Ei24, Eid1, Eid2, Eif1, Eif1a, Eif1ad,
Eif1b, Eif2a, Eif2ak1, Eif2ak2, Eif2ak3, Eif2ak4, Eif2b1, Eif2b2, Eif2b3, Eif2b4, Eif2b5, Eif2s2, Eif2s3x, Eif2s3y, Eif3a, Eif3b, Eif3c, Eif3d, Eif3e, Eif3f, Eif3g, Eif3h, Eif3j1, Eif3j2, Eif3k,
Eif4a1, Eif4a2, Eif4a3l1, Eif4b, Eif4e, Eif4e1b, Eif4e2, Eif4e3, Eif4ebp1, Eif4ebp2, Eif4enif1, Eif4g1, Eif4g2, Eif4h, Eif5, Eif5a, Eif5a2, Eif5b, Eif6, Elac1, Elac2, Elapor2, Elavl1, Elavl2, Elavl4,
Elf1, Elf2, Elf3, Elfn1, Elfn2, Elk1, Elk3, Elk4, Ell, Elmo1, Elmo2, Elmod1, Elmod2, Elmod3, Eln, Elob, Elobl, Eloc, Elof1, Elovl1, Elovl2, Elovl3, Elovl4, Elovl5, Elovl6,
Elovl7, Elp1, Elp2, Elp4, Elp5, Emb, Emc1, Emc2, Emc3, Emc4, Emc7, Emc8, Emc9, Emd, Eme2, Emg1, Emid1, Emilin1, Emilin2, Eml1, Eml2, Eml3, Eml4, Eml5, Eml6,
Emp1, Emx1, Emx2, En1, Enah, Enc1, Endod1, Endou, Eng, Enkd1, Enkur, Eno1, Eno2, Eno3, Enoph1, Enox1, Enpep, Enpp1, Enpp2, Enpp3, Enpp4, Enpp5, Ensa, Entpd1, Entpd3,
Entpd5, Entpd7, Entrep1, Entrep2, Entrep3, Eny2, Eomes, Ep300, Ep400, Epas1, Epb41, Epb41l1, Epb41l2, Epb41l3, Epb41l4a, Epb41l4b, Epb41l5, Epc1, Epcam, Epdr1, Epg5, Epha1, Epha2, Epha3, Epha4,
Epha5, Epha6, Epha7, Epha8, Ephb1, Ephb2, Ephb3, Ephb4, Ephb6, Ephx4, Epm2a, Epn1, Epn2, Epn3, Epo, Epor, Eprs1, Eps15, Eps15l1, Eps8, Eps8l1, Eps8l2, Erap1, Erbb3, Erbb4,
Erbin, Erc1, Erc2, Ercc2, Ercc3, Ercc4, Ercc6, Ercc6l, Ercc6l2, Ereg, Erfe, Erg28, Ergic1, Ergic2, Ergic3, Erh, Eri1, Eri2, Eri3, Erich2, Erlec1, Erlin1, Erlin2, Ermard, Ermardl1,
Ermardl2, Ermp1, Ero1a, Ero1b, Erp29, Erp44, Errfi1, Esam, Esf1, Espl1, Espn, Esr1, Esrp1, Esrp2, Esrra, Esrrb, Esrrg, Ess2, Esyt1, Esyt2, Etf1, Etfa, Etfdh, Ethe1, Etl4,
Etnk1, Etnk2, Ets1, Ets2, Etv1, Etv3, Etv4, Etv5, Etv6, Eva1b, Eva1c, Evc2, Evi5, Evi5l, Evl, Ewsr1, Exd1, Exo5, Exoc1, Exoc1l, Exoc2, Exoc3, Exoc4, Exoc5, Exoc6,
Exog, Exosc1, Exosc10, Exosc2, Exosc3, Exosc4, Exosc5, Exosc7, Exosc8, Exosc9, Exph5, Ext1, Ext2, Extl2, Eya1, Eya2, Eya3, Eya4, Ezh1, Ezh2, F11r, F2r, F2rl1, F2rl2, F830016B08Rik,
F8a, Fa2h, Faah, Faap100, Faap20, Faap24, Fabp3, Fabp5, Fabp7, Fabp9, Fadd, Fads1, Fads6, Faf1, Faf2, Fah, Fahd1, Fahd2a, Faim, Fam107b, Fam110a, Fam110b, Fam110d, Fam111a, Fam114a1,
Fam117a, Fam117b, Fam120a, Fam124a, Fam124b, Fam131a, Fam131b, Fam131c, Fam133b, Fam135a, Fam135b, Fam13b, Fam13c, Fam149a, Fam149b, Fam161a, Fam162a, Fam162b, Fam167a, Fam167b, Fam168a, Fam169a, Fam170a, Fam171a1, Fam171a2,
Fam174a, Fam174c, Fam178b, Fam187b, Fam193a, Fam193b, Fam199x, Fam20a, Fam20b, Fam216a, Fam217a, Fam217b, Fam219a, Fam220a, Fam221a, Fam221b, Fam222a, Fam222b, Fam227a, Fam227b, Fam234a, Fam234b, Fam241a, Fam32a, Fam3c,
Fam43a, Fam50b, Fam53a, Fam53b, Fam53c, Fam76a, Fam76b, Fam78a, Fam78b, Fam89b, Fam8a1, Fam91a1, Fam98a, Fan1, Fancc, Fancd2, Fance, Fancf, Fanci, Fancl, Far1, Far2, Farp2, Fars2, Farsa,
Farsb, Fastk, Fastkd1, Fastkd2, Fastkd3, Fastkd5, Fat1, Fat4, Fau, Faxc, Fbf1, Fblim1, Fbln1, Fbln5, Fbln7, Fbn1, Fbn2, Fbrsl1, Fbxl14, Fbxl15, Fbxl16, Fbxl17, Fbxl18, Fbxl19, Fbxl2,
Fbxl20, Fbxl21, Fbxl3, Fbxl4, Fbxl5, Fbxl6, Fbxl7, Fbxl8, Fbxo10, Fbxo11, Fbxo15, Fbxo16, Fbxo17, Fbxo2, Fbxo21, Fbxo22, Fbxo24, Fbxo25, Fbxo27, Fbxo28, Fbxo3, Fbxo30, Fbxo31, Fbxo33, Fbxo34,
Fbxo36, Fbxo39, Fbxo4, Fbxo40, Fbxo43, Fbxo44, Fbxo46, Fbxo47, Fbxo5, Fbxo8, Fbxo9, Fbxw10, Fbxw17, Fbxw2, Fbxw4, Fbxw5, Fbxw7, Fbxw9, Fcgbp, Fcgr3, Fcho1, Fchsd1, Fchsd2, Fcor, Fcsk,
Fdft1, Fdps, Fdx2, Fdxacb1, Fdxr, Fech, Fem1a, Fem1b, Fer, Ferd3l, Fermt1, Fermt2, Ferry3, Fetub, Fez1, Fezf1, Fezf2, Ffar1, Fgd1, Fgd3, Fgd4, Fgd5, Fgf10, Fgf11, Fgf12,
Fgf13, Fgf14, Fgf15, Fgf18, Fgf20, Fgf22, Fgf5, Fgf8, Fgf9, Fgfr1, Fgfr1op2, Fgfr2, Fgfr3, Fgfrl1, Fggy, Fhad1, Fhdc1, Fhip1b, Fhip2a, Fhl1, Fhl4, Fhod1, Fhod3, Fibcd1, Fibin,
Ficd, Fign, Fignl1, Filip1l, Fimp1, Fip1l1, Fis1, Fitm1, Fitm2, Fiz1, Fkbp10, Fkbp1a, Fkbp1b, Fkbp3, Fkbp4, Fkbp5, Fkbp6, Fkbp8, Fkbp9, Fkrp, Flad1, Flcn, Fli1, Flii, Flna,
Flot1, Flrt2, Flrt3, Flvcr1, Flywch1, Flywch2, Fmc1, Fmn1, Fmn2, Fmnl3, Fmo1, Fmo2, Fmo4, Fmo6, Fmr1, Fn1, Fn3krp, Fnbp1, Fnbp1l, Fnbp4, Fndc1, Fndc10, Fndc3a, Fndc3b, Fndc3c1,
Fndc4, Fndc5, Fndc8, Fnip2, Fnta, Fntb, Focad, Folr1, Fos, Fosb, Fosl1, Fosl2, Foxa1, Foxa2, Foxa3, Foxb1, Foxc1, Foxc2, Foxd2, Foxe3, Foxf1, Foxf2, Foxg1, Foxh1, Foxi1,
Foxi3, Foxj2, Foxj3, Foxk1, Foxk2, Foxl1, Foxl2, Foxm1, Foxn2, Foxn3, Foxn4, Foxo1, Foxo3, Foxo6, Foxp1, Foxp2, Foxp4, Foxred1, Foxred2, Fra10ac1, Frat1, Frat2, Frg1, Frg2f1, Frmd4a,
Frmd4b, Frmd5, Frmd6, Frmd8, Frmpd1, Frrs1l, Frs2, Frs3, Fry, Fryl, Frzb, Fsbp, Fsd1l, Fst, Fstl1, Fstl3, Fstl4, Ftcd, Fth1, Fto, Ftsj3, Fubp1, Fubp3, Fuca1, Fuca2,
Furin, Fus, Fut1, Fut10, Fut8, Fuz, Fxn, Fxr1, Fxr2, Fxyd1, Fxyd7, Fyb1, Fyn, Fyttd1, Fzd1, Fzd10, Fzd2, Fzd4, Fzd5, Fzd6, Fzd7, Fzr1, G2e3, G3bp1, G3bp2,
G430095P16Rik, G6pc3, Gaa, Gab2, Gabarapl1, Gabbr1, Gabpb1, Gabpb2, Gabra5, Gabrb3, Gabrd, Gabre, Gabrg2, Gabrg3, Gabrq, Gabrr3, Gad1, Gad2, Gadd45g, Gadd45gip1, Gadl1, Gak, Gal, Gal3st1, Galc,
Gale, Galk1, Galk2, Galns, Galnt1, Galnt10, Galnt11, Galnt12, Galnt13, Galnt14, Galnt16, Galnt17, Galnt18, Galnt2, Galnt3, Galnt4, Galnt5, Galnt6, Galnt7, Galnt9, Galp, Galr2, Galr3, Galt, Gamt,
Gan, Gap43, Gapdh, Gapvd1, Gar1, Garem1, Garem2, Garin3, Garin5a, Garnl3, Garre1, Gars1, Gart, Gas1, Gas2, Gas2l1, Gas2l3, Gas7, Gask1a, Gata2, Gata3, Gata3os, Gata3un, Gata4, Gata5,
Gatad1, Gatad2b, Gatc, Gatd1, Gatm, Gba2, Gbe1, Gbf1, Gbx1, Gbx2, Gca, Gcat, Gcc1, Gcc2, Gcdh, Gcgr, Gchfr, Gclc, Gclm, Gcn1, Gcnt1, Gcnt2, Gcnt4, Gcsh, Gda,
Gdap1, Gdap1l1, Gdap2, Gde1, Gdf1, Gdf10, Gdf11, Gdf15, Gdf3, Gdf5, Gdf7, Gdf9, Gdnf, Gdpd1, Gdpd2, Gdpd5, Gdpgp1, Gem, Gemin2, Gemin4, Gemin5, Gemin7, Get1, Get3, Get4,
Gfer, Gfm1, Gfod1, Gfpt1, Gfpt2, Gfra1, Gfra2, Gfra3, Gfra4, Gga2, Gga3, Ggact, Ggcx, Ggh, Ggn, Ggnbp1, Ggnbp2, Ggps1, Ggt5, Ggt7, Ggta1, Ghdc, Ghitm, Ghr, Ghsr,
Gid8, Gigyf2, Gimap9, Gin1, Ginm1, Gins1, Gins3, Gins4, Gip, Gipc1, Gipc2, Gipc3, Git1, Git2, Gja3, Gja5, Gjb3, Gjb6, Gjc1, Gjd2, Gk, Gk5, Gkap1, Gla, Glb1l,
Glb1l2, Glcci1, Glce, Gldn, Gle1, Gli1, Gli2, Gli3, Glipr2, Glis1, Glis3, Glmn, Glmp, Glo1, Glod4, Glp1r, Glp2r, Glra3, Glrb, Glrx, Glrx2, Glrx3, Glrx5, Gls, Gls2,
Gltp, Glud1, Glyr1, Gm10190, Gm10295, Gm10306, Gm10401, Gm10428, Gm1043, Gm10447, Gm10643, Gm10644, Gm10645, Gm10663, Gm10684, Gm10715, Gm10717, Gm10718, Gm10719, Gm10720, Gm10722, Gm10762, Gm10840, Gm10945, Gm10959
